Organism: Nakaseomyces glabratus CBS 138
Source: Gene Ontology annotations
Aspect: biological process
Evidence codes: IEA electronic annotation

Genes annotated directly (3):
- MET6 (5-methyltetrahydropteroyltriglutamate-homocysteine S-methyltransferase): acts upstream of or within, IEA
- CAGL0J08316g: acts upstream of or within, IEA
- STR3 (cystathionine beta-lyase STR3): acts upstream of or within, IEA

GO term: 'de novo' L-methionine biosynthetic process
The chemical reactions and pathways resulting in the formation of L-methionine, the L-enantiomer of (2S)-2-amino-4-(methylsulfanyl)butanoic acid, from simpler components such as L-aspartate or L-homoserine. This process occurs in plants, bacteria, archae and fungi.
Identifier: GO:0071266
Synonyms: 'de novo' L-methionine anabolism; 'de novo' L-methionine biosynthesis; 'de novo' L-methionine formation; 'de novo' L-methionine synthesis
Parent terms: is a L-methionine biosynthetic process
